Organism: Homo sapiens
Source: Harmonizome dataset GeneSigDB Published Gene Signatures
Set type: PubMedID
Association: gene-PubMedID associations by PubMedID of publication reporting gene signature
Measurement: association by data aggregation

Genes (52):
ABLIM1 ACACB AP2A2 ARHGDIB ATAD2 BICD1 C3 CAPN2 CBX3 CCNE2 CD44 CENPU CLN8 CNKSR1 DUSP4 EEF1A2 EIF4EBP3 ETV2 FEN1 FKBP2 GFOD2 GOLM1 GTSE1 H4C8 IL18
KPNA2 LST1 MAP4 METTL25B MMP23B MYRF NCAPG2 NEFL NEURL1 OR12D2 ORC3 PGAP6 PHF11 PLK1 POLQ PPP1CC PSMC2 SLC35A1 SMC4 SUPT16H TACC2 TESPA1 TNFSF13 UCKL1 YIF1A
ZCCHC8 ZFP36L2

Gene set: 15721472-ER-positive-60genes
Study: PMID:15721472
Link: http://genesigdb.org/genesigdb/signaturedetail.jsp?signatureId=15721472-ER-positive-60genes
